Set: FK 565
Species: Homo sapiens
Database: Harmonizome dataset CTD Gene-Chemical Interactions
Link: http://ctdbase.org/detail.go?type=chem&acc=C039537
Set type: chemical
Association: gene-chemical associations by manual literature curation
Measurement: association by literature curation

Genes (8):
IL12A CD86 IFNG CD80 CD40 IL12B CXCL8 CD83
